Organism: Homo sapiens
Source: miEAA, miRWalk GO mature

microRNAs (19):
- hsa-let-7b-5p
- hsa-miR-100-5p
- hsa-miR-124-3p
- hsa-miR-1270
- hsa-miR-1301-3p
- hsa-miR-153-3p
- hsa-miR-16-5p
- hsa-miR-25-3p
- hsa-miR-299-3p
- hsa-miR-506-3p
- hsa-miR-522-3p
- hsa-miR-559
- hsa-miR-589-5p
- hsa-miR-620
- hsa-miR-624-3p
- hsa-miR-7-5p
- hsa-miR-92a-3p
- hsa-miR-935
- hsa-miR-98-5p

microRNA set: GO0008198 ferrous iron binding
